mRNA cleavage stimulating factor complex
Aspergillus nidulans FGSC A4, Gene Ontology annotations

A protein complex required for mRNA cleavage but not for poly(A) addition.

Identifier: GO:0005848
Parent terms: is a mRNA cleavage factor complex
Aspect: cellular component
Evidence codes: IBA biological aspect of ancestor

Genes annotated directly (1):
- rna14 (cleavage polyadenylation factor subunit RNA14): part of, IBA
